breast fibroadenoma
Xenopus laevis, Alliance of Genome Resources disease annotations

A breast benign neoplasm comprised of fibrous and glandoular tissues located in breast.

Identifier: DOID:1618
Synonyms: cellular fibroadenoma; complex fibroadenoma of breast; fibroadenoma of breast; juvenile fibroadenoma; juvenile fibroadenoma of breast
Parent terms: is a breast benign neoplasm; is a Fibroadenoma
Evidence codes: IEA electronic annotation

Associated genes (4):
- prlr.L (prolactin receptor L homeolog): implicated via orthology, IEA based on PRLR (Hsa)
- wnt7b.L (Wnt family member 7B L homeolog): marker via orthology, IEA based on WNT7B (Hsa)
- wnt7b.S (Wnt family member 7B S homeolog): marker via orthology, IEA based on WNT7B (Hsa)
- prlr.S (prolactin receptor S homeolog): implicated via orthology, IEA based on PRLR (Hsa)
